Organism: Homo sapiens
Source: ChEA3 tissue library, adipose
Content: genes co-expressed with the factor in samples of this tissue

Co-expressed genes (300):
MUC17, AC009299.4, REXO1L1P, ITIH6, DPYSL5, HAP1, CALB1, RP1L1, SCGB3A2, PRR30, GABRP, MUC12, MROH7, GOLGA6L1, HMGB1P39, MAST1, NAT16, RP11-240B13.2, ABHD12B, C13orf42, RP11-566K19.12, ALG3P1, SRRM1P3, GOLGA6L7, ERVW-2,
RP11-1023L17.2, COX6B2, STRC, ZDHHC22, ZNF556, MPIG6B, RP11-432M8.5, AL356289.1, VAX1, HHLA1, SLC12A3, SCN2B, MUC4, U82695.5, CRX, PTGES3L, OTOG, POU2AF1, EMX1, NCAN, C10orf71, NOS1, RHBG, KCNJ9, MYT1L,
KRT42P, GABRQ, PCDH11Y, CATSPERG, RP11-483E23.2, CCDC27, KCNA7, LRTOMT, CACNG8, DAO, MAS1, AC105339.1, RP11-404K5.2, ST8SIA2, CFAP74, CA5A, GRM4, FAM169BP, FGD5P1, LRRK1, SPATA31A7, SFTPB, PCDH11X, NADSYN1, HHLA2,
CACNA1F, C3P1, RP11-1379J22.7, MUC3A, KLK3, USP17L23, ASIC4, RP11-153I24.5, SLC22A8, ZNF620, MUCL3, SGSM1, PROM2, C19orf84, AC069513.1, HRG, SLC35E3, PCSK5, KIR3DL3, SLC5A5, RP11-823P9.3, HTR3C, DUOX2, KRT9, GOLGA6D,
RP11-382D8.5, FUT3, PRR20C, TFAP2D, RIMS2, DNM1P34, KIR3DL2, RP11-989E6.11, LPO, NIBAN3, SPACA6, KLK4, CYP8B1, DMBX1, MTCO1P1, PLEKHD1, SH2D3A, LDHBP1, CDHR4, B3GALT5, CACNA1B, DAND5, AC110926.4, MOBP, ABC13-47488600E17.1,
DNAH2, RP11-104H15.12, MUC6, MAP3K15, KCNK10, APOC2, AQP6, CFAP92, GRM2, GOLGA6L6, RSPH10B2, KRTAP10-11, GNG4, IGFN1, C2CD3, TLCD3B, AGBL4, CFAP54, RPL39L, GPR179, HTR1D, CYSLTR1, FAM221B, TUBB4A, FOXB1,
FAM180B, CASP14, ATXN3, SULT2A1, IZUMO2, CYP2F1, SLC13A5, ATP9B, P2RX5-TAX1BP3, PTCHD1, AMHR2, GAB4, PGLYRP2, TMEM182, GABRB2, SULT1B1, PPP2R2C, HAMP, CHRNB4, TNFRSF13B, RP11-814E24.1, RP11-624J6.2, TMEM91, ANKLE1, RP5-1000K24.2,
MDS2, KRTAP10-10, CIMIP5, FSIP2, PRR19, CYP2A13, AP005901.1, ORC4, RASEF, HYDIN, LHFPL4, USP17L11, GSX1, ASTN2, SLC19A4P, LL0XNC01-16G2.1, MCF2L2, TSPAN10, CEACAM22P, TERB1, SLC6A11, C4orf36, TCF23, SLC26A8, SLC2A11,
RNFT2, ZNF716, ZNF554, OR7D2, ADAMTSL3, BCL2L14, ORC6, SLC44A3-AS1, HOXB13, KLK2, SRRM4, RPS6P20, SDK2, ZAN, DBF4B, IRGM, RP11-797H7.1, AL023806.1, SPIRE2, AVPR1B, C12orf76, AC092933.4, ODAD1, BCL2L15, PLA2G2F,
ACBD7, SLC27A5, GPR82, CTB-134H23.3, UTS2B, SDR42E2, PACRGL, CCDC150, KLHL35, BSND, UPB1, HTR1E, TMEM212, ST8SIA5, TBC1D8B, KPNA5, FOXP3, MTCO1P25, ZNF793, SSX4, SSX4B, OR1M1, GOLGA6L2, PRR21, VSIG1,
WFDC1, GFI1B, POU5F1, FOXI2, RP11-98J23.1, IGHVII-30-43, KLF2P4, KLK10, POU6F2, NPAP1P4, AL354828.2, ZIC3, MAB21L3, STAC2, MYOZ3, RP11-24M17.5, RP11-231P20.2, PDE4C, GFY, OPHN1, CYP2B6, ZC3H12D, SIAH3, RP11-331G2.6, U82671.8,
ZNF774, CALN1, MIPOL1, DNAJB8, ZNF843, FAM227A, AL354828.1, RTBDN, SPATA31B1P, MORC4, FRK, CFAP99, CABP2, FOXG1, TMEM45A, OR6D1P, ZNF665, MTND5P21, HELB, PRR36, CPNE6, PGM5P2, MROH3P, AC026369.1, IYD

Transcription factor: LMX1B (LIM homeobox transcription factor 1 beta)
